Kinase: PSKH2 (protein serine kinase H2)
Species: Homo sapiens
Database: KEA3, ARCHS4.coexp library
Content: genes co-expressed with the kinase across public RNA-seq samples

Co-expressed genes (300):
HDAC2, SACM1L, MRPS17P3, PUDP, RDX, CD1D, COLEC12, GATA6, SHISA6, AGL, FGD6, FGF17, ELMOD2, ST8SIA1, USP9YP27, MAGEB3, VRTN, ETNK1, YWHAZ, MEPE, G3BP1, HMGB3P2, COL6A5, SERINC5, PRSS35,
HMGB1, SMARCA1, BZW1, COL5A2, P3H2, DEPDC1, MYOCD, HSD17B4, ENPP7P5, CPSF1P1, ORC5, TBL1XR1, ERBB4, PRTG, WFDC10B, OR5P1P, RAB18, ENPP7P8, LIFR, LCLAT1, TRIM64DP, MORF4L1, DNAJA2, PARPBP, UBA6,
APLNR, RIPPLY1, TMPO, NPM1, RGPD6, MTND4LP24, MYCT1, OR7E85P, LHX1, PITX2, ATP5PBP4, ACOX3, RPL36AP33, ACVR2A, MAD2L1, EIF4EP2, MRPS6P4, MIMS1, FKBP3, GALM, EML4, CDY18P, GRPR, L1TD1, DAB1,
ZNF550, NAP1L1, HIGD1AP2, MAPK1IP1L, OTX2, PPP1CB, HAPLN1, PRPF40A, CGNL1, PYHIN5P, ACVR2B, HIGD1AP6, LZTS1, MANSC4, KLF8, TLK1, OR5M8, FREM1, POLB, SUMO1, SNHG33, SMC3, ANOS1, ZC3HAV1, GJA10,
NMNAT1P3, MSMO1, SERHL2, STEAP1B, GATA4, LSM12, FZD7, NTS, RFPL3, ARHGAP42, HSPD1P11, WNT5A, OR5P3, B4GALT4, SALL4, IDH1, CENPE, LDB2, RFPL2, FGF10, ZNF729, LAPTM4B, NODAL, ACTR3P3, KIF20B,
SLC16A1, PSMA6, SRP9, GYPE, RBBP4, MIXL1, HAS2, SSB, ZNF518B, WNT3, OSTC, CCDC182, ROR2, RPL23AP80, PDCL3P5, ATP11C, FSHR, SHOX2, RAP2A, CD48, EXTL2, ATP4B, FANCB, RAP2C, ACSS3,
CCKBR, SIPA1L2, COL13A1, OXTR, CNTNAP2, KYAT3, BMPER, BET1, CCDC90B, BMP4, CCNQP1, TUT4, LIN28B, ST8SIA4, BTBD10P2, NR6A1, NAA15, HS3ST3A1, YBX2P1, METAP2, CYP26A1, OR5E1P, GYPB, FABP5, MORF4L2,
OR10J1, EOMES, DCPH1, CALCR, PSMB5, CNKSR3, HTR1E, CRIPTO, SRSF3, DCP2, OR52A1, CRIPTO3, G2E3, SLCO2A1, PLSCR1, KLHL4, HSPA8P8, ARL4D, FST, OVCH2, ALPK2, SMAD2, NANOGP3, GPR83, NUP50,
DIAPH2, CWC27, PABPC4L, LRRCC1, TGFBR1, SMN1, BMP2, ADAMTS19, SC5D, SLC39A10, RHOBTB3, FERMT2, E2F6P1, AP1S2, LRIG3, MOSPD1, PAICS, GTF2E1, TMSB15B, MDH1, YES1, RGS21, PRDX3, EIF4E, RPS3AP34,
USP1, CER1, N4BP2, DKK4, GSC, TMEM33, CCT8, GRP, PCNP, NAE1, IFITM1, CDH11, STRN3, BAG4, EOGT, PDHB, TCEAL9, ATP6V1G1P2, CCDC81, TCEAL8, MTND4P12, DIAPH3, FAM234B, MRPL22, C1GALT1,
ATP5PDP4, ZIC3, APOO, CYCSP52, BEX3, HIGD1A, MCF2L2, PTPN13, STK26, TMEM41B, PRPF19P1, ODAD2, SKIL, VBP1, TRMT44, TMTC3, ACSM4, H2AZ1, HNRNPH1, IGDCC4, PAFAH1B2, ARHGAP28, HELLS, DCAF13, PHACTR2,
ANP32E, ENAH, EIF2S3, OR5P2, FAM89A, PLPP4, SET, SLC25A13, PLSCR2, PSMD10, LGR5, COL6A4P2, ALG10, HNRNPA2B1, UBE2N, SERPINB9, FAM32BP, CCNG1, TSPAN12, ADGRF2P, MAGEB17, BCAT1, BNIP2, DCUN1D1, OR4C7P
